InterPro Predicted Protein Domain Annotations
Organism: Homo sapiens
Source: Harmonizome
Protein domains predicted for gene products based on sequence similarity to known domain signatures

## Aminotransferases, class-I, pyridoxal-phosphate-binding site
Genes: GOT1, GOT2, TAT

## Uncharacterised protein family UPF0574
Genes: CYSRT1

## Mitogen-activated protein (MAP) kinase kinase kinase 7
Genes: MAP3K7

## Transmembrane protein 26
Genes: TMEM26

## Aldehyde oxidase
Genes: AOX1

## Pro-FMRFamide-related neuropeptide FF
Genes: NPFF

## Transducer of regulated CREB activity, N-terminal
Genes: CRTC1, CRTC2, CRTC3

## YD repeat
Genes: TENM1, TENM3, TENM4

## TERF1-interacting nuclear factor 2, N-terminal domain
Genes: TINF2

## ASX-like protein 3
Genes: ASXL3

## Glucosamine/galactosamine-6-phosphate isomerase
Genes: GNPDA1, GNPDA2, H6PD, PGLS

## Uncharacterised protein family, FAM23-like, transmembrane
Genes: TMEM236

## RAS guanyl-releasing protein 1
Genes: RASGRP1

## Ribosomal protein S24/S35, mitochondrial, conserved domain
Genes: MRPS35

## HemN, C-terminal domain
Genes: RSAD1

## Aurora kinase B
Genes: AURKB

## Caskin/Ankyrin repeat-containing protein
Genes: CASKIN1, CASKIN2

## EEIG1/EHBP1 N-terminal domain
Genes: EHBP1, EHBP1L1, EEIG1, EEIG2

## rRNA adenine dimethylase-like
Genes: TFB1M

## O-methyltransferase, family 3
Genes: COMT, COMTD1, LRTOMT

## Clustered mitochondria protein, N-terminal
Genes: CLUH

## Epithelial membrane protein EMP-2
Genes: EMP2

## Ribosomal protein L51, mitochondrial
Genes: MRPL51

## Ribosomal protein L13e, conserved site
Genes: RPL13

## Thiosulphate sulfurtransferase, conserved site
Genes: MPST, TST

## Peroxiredoxin, C-terminal
Genes: PRDX1, PRDX2, PRDX3, PRDX4, PRDX6

## U1 small nuclear ribonucleoprotein of 70kDa N-terminal
Genes: SNRNP70

## Carboxypeptidase N catalytic chain
Genes: CPN1

## Neurobeachin-like protein 2
Genes: NBEAL2

## Securin sister-chromatid separation inhibitor
Genes: PTTG1, PTTG2

